Organism: Homo sapiens
Source: ChEA3 tissue library, brain
Content: genes co-expressed with the factor in samples of this tissue

Co-expressed genes (300):
MSMP, MB, KRT85, KRT81, ZG16B, LALBA, FOXI1, SCGB3A1, CLDN3, PRAC2, AC234582.1, SSTR5, AGR2, TACSTD2, MGP, CLDN4, CLCA2, PI3, SERPINB7, LAD1, MAGEB4, KRT87P, TSPAN1, GRB7, ALDH3B2,
LCN2, SEMA3F, AMY1C, KCNN4, DKK1, RGP1, CD5L, ARSH, RBBP8NL, B3GNT3, EHF, CALML5, ADAM15, IL22RA2, C1orf116, S100A9, KRT75, PRSS22, MST1R, CRACR2B, CLDN7, PRR15L, PPY2P, PRSS3, TRIB3,
BHLHA15, PRAME, ENTPD2, SPINT1, STXBP2, RP13-1032I1.10, GJB3, ST14, DNM1P33, P2RY2, SLPI, OR8G5, ELF5, FZD8, KIF12, ZBTB7B, MUC5B, ZYX, GRN, RIPK4, KLK5, STAC2, FAM3D, MAL2, MUC1,
KRT7, TICAM1, HOXC11, SCGB1D2, RAB25, TMEM238, KRT19, SLCO4A1, EVPL, EPCAM, KDF1, LY6E, SDC1, LARGE2, CTSD, MTND5P10, EPS8L2, APOBEC3C, PPP6R1, GRINA, MSLN, HOXB13, OBP2B, ARF1, AREG,
HPGD, TJP3, GPRC5C, PKP3, AQP5, AZGP1, CD164L2, QSOX1, MAF1, EPHX1, PXN, KRT37, TMEM54, MUC15, RPS6KA4, PPAN-P2RY11, ALDOA, PRSS21, RHOD, MSLNL, GIPC1, TLX1, CPTP, SACK1H, SCAF1,
TRIM29, ATP2A3, KRT8P18, TESK1, S100A1, S100A8, PNPLA6, KRTAP4-9, CAPNS1, TFCP2L1, IGHD, HAS3, MTND3P13, MAFK, CLUH, DUSP5, ZMIZ2, AC018735.1, PRSS8, RP11-573D15.1, PLEKHN1, RAB1B, PKP1, RP11-30M20.1, ST3GAL1,
ANXA11, HOXC10, PYGB, NHERF2, TAGLN2, SYNGR3, DLGAP3, GRK2, CBLC, NACC1, GPAA1, CDCP1, ITGB4, IRAK1, CAPN1, SPINT2, TRPV6, SLC7A5, SFN, PPP1R1B, PNPLA2, EEF1A2, SPTSSB, S100A14, FGFBP1,
CLDN23, TUBA3GP, INTS1, RP11-759L5.2, CDK5R2, RP13-75G22.1, PDZK1IP1, SPATA20, PRKCSH, HR, CPNE7, AC234582.2, PRKACA, ELF3, SLC25A39, SLC52A2, PKM, ESRP1, ARHGEF5, MAGEB1, RELL2, FKBP8, FOXA1, ABCD1, ITPR3,
SMG5, PHOSPHO1, DVL1, GSK3A, GUCY2D, SQOR, FOSL1, KLC2, ARHGDIA, OPLAH, SLC13A2, CEP170B, AC093162.5, PPP1R9B, ATP13A2, TLE5, SERINC2, CAPS, CYB561, MFSD6L, AARD, SSH3, RP11-352E6.2, TNFRSF21, LAMA3,
FASTK, DBNDD1, KLK8, IL34, TRNP1, CENPB, RAB3A, RNF208, ENTPD6, C11orf86, AP2M1, SMARCD2, PERP, RUSF1, GIT1, RHOF, VAMP2, ELAPOR1, MBOAT7, CD81, PLEC, ARHGDIG, PTPA, PANX2, LAMB3,
ANAPC2, MLF2, MISP, MAPRE3, KRTAP4-16, RHBDD2, RBCK1, HOXA13, CYP4X1, NAP1L5, C19orf33, SSTR1, CAMP, HID1, MAPK3, BSG, PKN1, NECTIN4, ATXN7L3, ATP6V0E2, NOXA1, S100A2, CEND1, AP2A1, UBE2M,
LRRC59, RHBDL1, ARF3, MEF2D, XXBAC-BPG246D15.9, ILRUN, PRKAR1B, IQSEC2, HDGF, HPCAL1, NRSN2, CAMK2N2, TPRG1L, ADGRL1, TMEM214, SERPINB3, BTBD2, PNMA8B, TNPO2, KRTAP2-3, PTGES2, CDIP1, NECAB3, SMIM10L2A, FBXO2

Transcription factor: SPDEF (SAM pointed domain containing ETS transcription factor)
